# response to amine

Organism: Homo sapiens
Source: Gene Ontology annotations
Aspect: biological process
Evidence codes: IEA electronic annotation

Any process that results in a change in state or activity of a cell or an organism (in terms of movement, secretion, enzyme production, gene expression, etc.) as a result of an amine stimulus. An amine is a compound formally derived from ammonia by replacing one, two or three hydrogen atoms by hydrocarbyl groups.

Genes annotated directly: involved in, IEA (10):
ADAMTS13, ASS1, CAD, CDK1, CPS1, ITGA2, KCNC1, KCNC2, MYD88, RRM2B

Further genes annotated to more specific terms (25):
- CALM3 (calmodulin 3)
- CD4 (CD4 molecule)
- CNR2 (cannabinoid receptor 2)
- DRD2 (dopamine receptor D2)
- DRD4 (dopamine receptor D4)
- EDN1 (endothelin 1)
- EDNRA (endothelin receptor type A)
- FOSB (FosB proto-oncogene, AP-1 transcription factor subunit)
- GLDC (glycine decarboxylase)
- GRIA1 (glutamate ionotropic receptor AMPA type subunit 1)
- GRM5 (glutamate metabotropic receptor 5)
- ITGAM (integrin subunit alpha M)
- OXT (oxytocin/neurophysin I prepropeptide)
- PITX3 (paired like homeodomain 3)
- PPP1R9B (protein phosphatase 1 regulatory subunit 9B)
- RANBP2 (RAN binding protein 2)
- RGS17 (regulator of G protein signaling 17)
- RGS2 (regulator of G protein signaling 2)
- RGS4 (regulator of G protein signaling 4)
- RGS9 (regulator of G protein signaling 9)
- SIGMAR1 (sigma receptor chaperone 1)
- SLC1A1 (solute carrier family 1 member 1)
- SOD1 (superoxide dismutase 1)
- TNF (tumor necrosis factor)
- UROS (uroporphyrinogen III synthase)

Identifier: GO:0014075
Synonyms: response to amine stimulus
Parent terms: is a response to nitrogen compound
Child terms with annotated genes: response to amphetamine (19); response to methylamine (1); cellular response to amine stimulus (3); response to methamphetamine hydrochloride (3)
